Relations of Homo sapiens SCEL in MSigDB transcription factor motif sets, through Pathway Commons

SCEL has its expression controlled by JUN; MAZ; NFE2; POU2F1; RUNX1.